Gene list: 7s rna binding
Species: Homo sapiens
Database: Harmonizome dataset GO Molecular Function Annotations 2015
Description: Interacting selectively and non-covalently with 7S RNA, the RNA component of the signal recognition particle (SRP). (Gene Ontology, GO_0008312)
Link: http://amigo.geneontology.org/amigo/term/GO:0008312
Set type: molecular function

Genes (7):
- EXOSC2 (exosome component 2)
- SRP14 (signal recognition particle 14)
- SRP19 (signal recognition particle 19)
- SRP54 (signal recognition particle 54)
- SRP68 (signal recognition particle 68)
- SRP72 (signal recognition particle 72)
- SRP9 (signal recognition particle 9)
